Organism: Gallus gallus
Source: Gene Ontology annotations
Aspect: biological process
Evidence codes: IBA biological aspect of ancestor; IEA electronic annotation; ISS sequence or structural similarity

Genes annotated directly (6):
- MED18 (mediator complex subunit 18): involved in, IBA
- MED1 (mediator complex subunit 1): involved in, ISS; IEA
- MED17 (mediator complex subunit 17): involved in, IEA; ISS
- PAXIP1 (PAX interacting protein 1): involved in, IBA; IEA
- MED24 (mediator complex subunit 24): involved in, IBA; IEA; ISS
- MED16 (mediator complex subunit 16): involved in, IBA; IEA

Genes annotated directly: involved in, IEA (22):
A0A8V0X885, A0A8V1A2C3, DHX36, HNF1A, HNF1B, LOC107055444, MED12, MED14, MED4, NFKB1, NKX2-5, SRF, SUB1, TAF10, TAF2, TAF3, TAF4, TAF4B, TAF7, TAF8, TAF9, TBP

Further genes annotated to more specific terms (2):
CAND1, PSMC6

GO term: positive regulation of transcription initiation by RNA polymerase II
Any process that increases the rate, frequency or extent of a process involved in starting transcription from an RNA polymerase II promoter.
Identifier: GO:0060261
Synonyms: positive regulation of transcription initiation from RNA polymerase II promoter
Parent terms: is a positive regulation of transcription by RNA polymerase II; is a regulation of transcription initiation by RNA polymerase II; is a positive regulation of DNA-templated transcription initiation
Regulates: positively regulates transcription initiation at RNA polymerase II promoter
Child terms with annotated genes: positive regulation of RNA polymerase II transcription preinitiation complex assembly (4)
